Organism: Homo sapiens
Source: Enrichr library Jensen DISEASES
Set type: genes associated with a disease
Resource: http://diseases.jensenlab.org/

Genes (10):
AADACL2, BRINP3, CKAP2L, CLEC19A, GLT6D1, HPVC1, LYZL2, MEI1, TM9SF2, UBE3D

Gene set: Aggressive periodontitis
